Curated Gene Ontology annotations of one organism
Evidence codes: ISS sequence or structural similarity

plastid (cellular component, GO:0009536)
- matK (Maturase): located in, ISS PMID:10588717

Organism: Oryza glumipatula
